establishment or maintenance of neuroblast polarity (GO:0045196)
Drosophila melanogaster, FlyEnrichr library GO Biological Process GeneRIF Predicted zscore

Set type: genes predicted for the term from their co-expression with genes already linked to it

Genes (44):
- AGO1 (Argonaute-1)
- brat (brain tumor)
- chn (charlatan)
- CtBP (C-terminal Binding Protein)
- DCP2 (Decapping protein 2)
- Delta (delta)
- dlp (dally-like)
- EcR (Ecdysone receptor)
- ed (echinoid)
- emc (extra macrochaetae)
- Eph (Eph receptor tyrosine kinase)
- ewg (erect wing)
- fz (frizzled)
- fz2 (frizzled 2)
- grh (grainy head)
- Gug (Grunge)
- gukh (GUK-holder)
- Inx2 (Innexin 2)
- jing (jing)
- mirr (mirror)
- N (Notch)
- noc (no ocelli)
- numb (numb)
- Pc (Polycomb)
- PlexB (Plexin B)
- pon (partner of numb)
- Psi (P-element somatic inhibitor)
- pyd (polychaetoid)
- RhoGAPp190 (Rho GTPase activating protein p190)
- rump (rumpelstiltskin)
- S (Star)
- sdk (sidekick)
- seq (sequoia)
- shg (shotgun)
- stau (staufen)
- Sxl (Sex lethal)
- TBPH (TAR DNA-binding protein-43 homolog)
- ths (thisbe)
- Tnks (tankyrase)
- trn (tartan)
- Utx (Utx histone demethylase)
- wde (windei)
- Wnt5 (Wnt oncogene analog 5)
- zld (zelda)
